Metabolism of RNA
Homo sapiens, Harmonizome dataset Reactome Pathways 2024

Link: https://reactome.org/PathwayBrowser/#/R-HSA-8953854
Set type: pathway
Association: protein-pathway associations from curated pathways
Measurement: association by literature curation

Genes (712):
ENPP2, EIF4E, SYF2, YWHAZ, SRRT, TNFSF13, WDR12, SMG6, TCERG1, EXOSC6, GAR1, DCP1B, UTP11, SF3B2, RPL37, SLIRP, PSMD2, PSMC4, RPL17, YBX1, WBP11, RBM10, NUP205, TUT4, CNOT4,
EIF4B, MAGOHB, SF3A1, WDR4, CPSF3, NCBP2, RPL21, PSMA4, YWHAB, NUP58, NOL6, PRPF4, MAPK11, RPL13A, CSTF2, GTF2H3, ADARB1, METTL14, RPL35A, PHAX, WDR33, RPSA, NUP98, MFAP1, NAT10,
CNOT2, TRMT6, CPSF2, SF3A3, RAN, LAS1L, TSR1, PSMD6, PSMB5, LSM2, SNRPD3, RIOK2, ACIN1, POLR2G, EXOSC1, POLR2I, RNGTT, IGF2BP1, DHX8, UBC, APOBEC1, RTRAF, PRPF6, UTP6, TYW3,
RPS18, LCMT2, SKIC3, RPS20, RBM25, DHX35, CSNK1D, BCAS2, POLR2H, CNOT11, APOBEC2, RPL19, NCBP1, NUP50, A1CF, TGS1, CPSF4, IGF2BP2, RPL31, XAB2, ALYREF, MAPKAPK2, RPS9, TRMT44, POLDIP3,
HNRNPM, PRKCD, QTRT1, RNF113A, RPS4X, LRPPRC, NT5C3B, PABPC1, PNN, DDX41, RPP21, PWP2, RIOK1, DDX1, UTP20, TNPO1, PPP2CA, PSMB3, RPS15, HNRNPU, RPS6, RPL8, PSMD1, NUP93, PSMA5,
ZFP36, RPL7A, EXOSC10, EDC3, PRPF18, CNOT1, PSMA2, DDX39A, TFIP11, SRSF4, RRP7A, PPIE, TRDMT1, DDX46, RPL18A, FYTTD1, EXOSC9, ERCC3, RIOK3, AAAS, RPS24, RPS11, RPS21, NOP14, NKAP,
POP1, GEMIN6, DDX47, DCPS, CPSF7, RPL37A, STEEP1, USP39, SNRNP35, RPS4Y2, CSTF1, FBL, THUMPD1, WDR77, SRSF12, MYC, SNRPG, PNO1, GRSF1, PSMD14, SNRNP27, PDCD11, DHX15, SRSF2, PAN2,
LAGE3, RAE1, TSEN54, TRMT13, SMNDC1, RPLP1, DDX42, LENG1, LUZP4, RPL12, AKT1, SRRM2, NDC1, UPF1, EXOSC3, NUP214, SMG7, POLR2C, CCNH, PCBP2, TYW1, LSM11, UBL5, PSMC3, DDX23,
RPS4Y1, PSMD12, SNUPN, PRPF31, POP7, TRA2B, MAGOH, RPS27A, SRSF10, RPP40, RPLP0, CLP1, RPS25, NUP35, NOP56, WTAP, RBM17, NOP10, RPS8, CD44, RNPC3, SNW1, SEH1L, DHX9, SNRNP70,
NOB1, TRNT1, CNOT12, RBM5, RCL1, RBM7, CTNNBL1, NOP58, DHX16, PABPN1, KRR1, RNPS1, EIF4A2, LSM8, GTF2H1, NUP37, EPRS1, POLR2E, FAM32A, CWC27, RPS3A, RPL18, ALKBH8, U2SURP, MRM1,
REXO2, SNRPF, RPL26L1, PSMC6, ACTB, LSM4, PTBP1, SNRNP200, EXOSC7, PSMB1, RPP25, RPS19, PCF11, TRMT10C, LSM7, PPWD1, EIF4A3, ADAT3, BUD23, SNRNP40, RPL32, WDR70, NUP54, PSMD7, ISG20L2,
RBM42, LUC7L3, KHSRP, ELAC2, EXOSC5, NUP107, CWF19L2, SNRNP25, TXNL4A, POLR2K, TRMT61B, SKIC8, MPHOSPH6, ZMAT5, PPIG, CPSF6, SF1, URM1, POM121, SUPT5H, BYSL, U2AF1, UTP14C, DHX37, PELP1,
GSPT1, PSMA6, PQBP1, ANP32A, RPL36AL, GCFC2, PUS3, RNMT, CTU1, PRKCA, RPL22, CNOT3, TYW5, MTO1, NSUN2, RPP38, SMG1, RPL36A, UPF3B, YJU2, PES1, TRIT1, NUP88, RPL22L1, FCF1,
SRSF3, SNRPD2, NUP85, RPL39L, HNRNPH1, NSUN6, XPO1, CNOT7, ZNF830, SNRPN, CRNKL1, RPL36, PSMB2, RPL9, RPS16, RPS10, IK, RPL28, PRPF38A, SNRPA, NUP62, UPF3A, HSBP1, SNRPA1, NUP153,
RBMX, HNRNPH2, ERCC2, ZNF473, PRORP, CSTF3, RPL39, PSMA7, RPL35, PHF5A, NOL9, PRPF19, CLNS1A, GSPT2, XPOT, DDX6, GPATCH1, TFB1M, SNRNP48, PRPF3, SNIP1, PRCC, MRM2, THG1L, MRM3,
LSM5, HBS1L, UTP18, FTSJ3, U2AF2, CDK7, CDKAL1, NUP160, LSM6, RPL27, SNU13, RPL11, TYW2, NUP42, SRSF6, IGF2, DCP2, RPL24, SET, GEMIN7, CWC25, ADAT1, DIS3, SAP18, UPF2,
NHP2, GNL3, RPL10A, GTF2F2, PAPOLA, SMG9, RPL29, WDR36, THADA, RPS2, TPR, PARN, WDR75, PSMD13, PLRG1, HTATSF1, PSMB7, SF3A2, NOP2, ZMAT2, PRPF40A, CCDC12, PATL1, HNRNPA1, UTP25,
FAU, THOC2, PAN3, NIP7, PPIL2, TP53RK, RBM39, SF3B5, NUP210, BUD13, GEMIN8, RPS17, NSRP1, RPL23, RBM28, NUP133, RPS14, RPL34, SRSF7, POLR2A, TPRKB, SMN1, DIMT1, PUS1, APOBEC3B,
SEM1, GEMIN2, PRP4K, SF3B6, PPP2R2A, HSPA8, NUP43, ZFP36L1, GEMIN5, PSMA3, RPL3L, POLR2B, CNOT10, CDC5L, RPL3, PUS7, RRP36, PRKRIP1, FASTK, TEX10, RPS28, SNRPD1, TRMT11, RPS27L, NOC4L,
TRMT1, FTSJ1, NUDT21, SNRPE, SNRPB2, AQR, THOC5, RPL13, ADAR, RPL4, SDE2, METTL1, APOBEC4, GLE1, EXOSC8, UTP14A, RPS23, UTP4, DDX5, PSMB6, PPIL3, TUT7, POLR2L, CCAR1, POLR2F,
WBP4, RPL30, WDR18, PNPT1, NUP188, RPL7, ZRSR2, RPS15A, NOL11, WDR3, UBB, RPLP2, NUCLEOLIN, EFTUD2, RPS12, PPIL1, GPKOW, SRSF11, BUD31, DNAJC8, CNOT8, PSMC2, RPS7, DHX38, XRN2,
UTP15, DKC1, TSEN34, LSM1, EBNA1BP2, RPS27, CSNK1E, TBL3, PRMT5, RPL26, PUF60, TRMT61A, UBA52, PSMD11, WDR43, PCBP1, RPL6, POM121C, C1D, RPL38, POP4, RBM8A, MTREX, PPIH, PSMC1,
CSTF2T, METTL3, HEATR1, DDX52, HSPA1A, RPS29, HNRNPF, RTCB, SMG5, TSEN2, RANBP2, SENP3, SRSF1, RPS5, SLBP, EIF4A1, UTP3, POLR2D, SKIC2, POP5, CTU2, IMP3, LSM3, PSMB4, EXOSC2,
SYMPK, NSUN4, ISY1, EMG1, RPS13, WDR46, GEMIN4, SMG8, FUS, C9orf78, NUP155, PPIL4, THOC1, HNRNPC, RPP30, EDC4, TRMT112, HNRNPL, SRSF9, SNRPC, ELAVL1, DDX21, SRRM1, HNRNPD, PPP1R8,
TRMT10A, DCP1A, RRP1, RPL15, TRMT9B, HSD17B10, SRSF5, RPS3, TSLIG2, RRP9, NXT1, ADRM1, RBMX2, SARNP, TRMU, SMU1, GPRC5A, TSLIG3B, SNRPB, PPP2R1A, HNRNPK, FASTKD5, RPL10, PSMA1, SF3B4,
APOBEC3C, POLR2J, GTF2H4, HNRNPA2B1, CNOT6, PSMD3, GTF2H5, DCAF13, CNOT6L, PSMD8, TSLIG1, FIP1L1, OSGEP, PRPF8, APOBEC3A, DDX39B, SEC13, THOC6, LTV1, FASTKD4, CHTOP, DDX49, NOL12, RPL14, FAM50A,
ZC3H11A, HNRNPA3, NXF1, RPS26, PAIP1, RPP14, SUGP1, RBM22, SART1, ADAT2, NXF2, EIF4G1, MNAT1, U2AF1L4, TSEN15, CASC3, TRMT5, RPL10L, SF3B1, TSR3, ZCRB1, SRSF8, CPSF1, GTPBP3, PSMC5,
RPL27A, THOC3, MAPK14, ERI1, PNRC2, DDX20, FASTKD2, XRN1, ETF1, CDC40, RPL5, BMS1, GTF2H2, MTERF4, THOC7, DUS2, RPL41, EXOSC4, APOBEC3H, QTRT2, LSM10, CNOT9, HNRNPR, CWC22, SLU7,
CACTIN, MPHOSPH10, GTF2F1, SF3B3, IGF2BP3, RPL23A, PDCD7, SUPV3L1, CHERP, IMP4, BOP1, CWC15
